Organism: Pseudomonas aeruginosa PAO1
Source: Gene Ontology annotations
Aspect: molecular function
Evidence codes: IBA biological aspect of ancestor; IEA electronic annotation

Genes annotated directly (1):
- PA3456 (tRNA 5-methylaminomethyl-2-thiouridine biosynthesis bifunctional protein MnmC): enables, IEA; IBA

GO term: tRNA (5-methylaminomethyl-2-thiouridylate)(34)-methyltransferase activity
Catalysis of the reaction: 5-aminomethyl-2-thiouridine34 in tRNA + S-adenosyl-L-methionine = 5-methylaminomethyl-2-thiouridine34 in tRNA + H+ + S-adenosyl-L-homocysteine. This enzyme specifically adds the terminal methyl group of 5-[(methylamino)methyl]-2-thiouridylate.
Identifier: GO:0004808
Synonyms: tRNA (5-methylaminomethyl-2-thiouridylate)-methyltransferase activity
Parent terms: is a S-adenosylmethionine-dependent methyltransferase activity; is a tRNA (uridine) methyltransferase activity
